CEBPE (CCAAT enhancer binding protein epsilon)
Homo sapiens, ChEA3 tissue library, adipose

Content: genes co-expressed with the factor in samples of this tissue

Co-expressed genes (300):
LCN2, CAMP, IL1R2, ORM1, INSL5, ORM2, NCCRP1, CHI3L1, HP, PI3, PRL, ISM2, SFTPD, PSAPL1, WFDC2, IL26, GSTA1, PLAAT2, OC90, LTF, SERPINB3, ELOVL3, PNMT, FGF21, LDLRAD1,
S100P, ST6GAL2, CKMT1A, AKR1B1, ADAM23, CRH, SERPINB13, SGPP2, SUN3, KRT6A, ISYNA1, CRACD, RP11-81A1.3, KRT17, SOWAHB, GJB2, KHSRPP1, C5, COL9A3, CARD17P, HES2, CKMT1B, CYB561A3, DUSP9, TMEM72,
AC010731.4, CYFIP2, PKIB, FBXO2, GPR143, MMP23A, MSRB1, AKR1B10, FRZB, TGM3, SOAT1, GPR84, GSDMC, RP11-305A4.5, MMP23B, CTSD, ADAMTS3, PNKD, RP11-146P2.1, DDX43P3, RAX, CH17-296N19.1, GSTA3, IGFBP2, OR7E161P,
H1-8, RP4-592A1.2, GPR15LG, AXDND1, RP11-295K3.1, GLDC, GAL3ST3, FGG, MUC1, NOD2, PDYN, C1QL2, SOX3, TGM7, PLS1, HLA-C, MROH2A, RPL32P9, GUCA1A, P3H2, IGFL1P1, GPR87, CTB-23I7.3, ATP5PDP1, CNN2P7,
REXO1L6P, PRSS35, ZDHHC19, GAS2L1P1, OR7E109P, RPL5P14, CHRNE, CCDC190, OR4D10, GAST, MTHFS, PADI3, POM121L8P, NBPF21P, SUSD2, SOWAHD, NID2, CD9, RP11-807H22.6, NMRK2, EDN2, ARG1, LBP, GS1-257G1.1, OR5D17P,
RP11-208G20.2, NPTX2, ELN, SMPDL3B, MSLNL, XXBAC-BPG248L24.12, PLPPR4, LLNLR-271C9.1, S100A9, AC104304.4, SPTSSA, MTND4P5, OR1B1, RP1-272E8.2, OR5P4P, VSX2, PLD3, KLF5, CADM4, RP11-597K23.1, IGLV3-16, HMGCS2, SPINK2, GMNC, KRT9,
AC234582.1, RBM46, GLB1, MATN3, CRAT, RP11-545J16.1, CYBA, SLC25A19, F12, AC009310.1, CHST13, AGXT, CDO1, PLCD3, CYP24A1, GLRX, RGS19, RP11-740N7.3, LIMK2, DEFB4A, IGHV3-16, CCNJL, MCOLN1, CACNA1H, CPA4,
CDA, CERS4, AC012493.1, SLC22A31, MSX2, RP1-253B10.1, RPL5P28, TBC1D2, UGT3A2, FTLP14, S100A8, ICAM5, S100A12, FLOT2, GLI1, LIN28B, CLSTN3, NOXO1, BAIAP2, AC003958.6, UNC5D, S100A11, SLC29A4P1, RP11-554D14.2, GRN,
NLRP5, ELAVL2, CD14, MOGAT2, SRGN, CRTAC1, CALY, AGFG2, ESPN, RGPD4, ROGDI, SEPTIN5, MTND2P9, MAB21L2, BMP1, SYNGR2, B4GALT5, NR2F2, PCARE, FSTL3, B4GALNT4, CD82, OR6R1P, ICAM4, MMP15,
C11orf86, OR2L6P, ASIC1, RSPO3, CSNK1A1P3, PCDHA12, SLX9, APLN, OR10S1, CTSA, FOXS1, SLC28A1, ATP6AP1, AGTRAP, SHROOM2, ZAR1, SCAMP2, REEP2, COL8A2, DEFB4B, SLC26A3, DSG3, NLRP2, ATP5IF1, AC023347.2,
OR7E23P, VMO1, MIIP, GPC5, PCDHB2, RNASEK, RP11-583F24.3, NECTIN2, B3GNT3, PRAMEF10, RP11-281P11.1, ARPC1B, CCND3P1, BGN, SOCS1, CUEDC1, HPCA, OLFML2A, OR2J4P, BCL2A1, RP11-6B19.3, ORAI1, OACYLP, GALP, ATP6V0B,
RP11-385J1.3, HMGN1P17, SLC7A7, GPX1, TCIRG1, METTL26, OR4C13, HSPB1, FGFBP1, PADI2, CLEC4G, IGFLR1, DSC3, PCDH10, SAMD10, KRT90P, CTD-2138O14.1, TUBB2B, AC104978.1, TNFRSF18, HLA-B, EBI3, CDH1, FANCD2OS, NIPAL4
